PMC9763427-41598 2022 24790 MOESM4 ESM.xlsx-Up cAMP And Down Antigest-Supplementary File 3 Genes Present In Venn Diagrams
Homo sapiens, Enrichr library Rummagene signatures

Study: PMC9763427
Set type: gene sets mined from supplementary tables of open-access papers
Resource: https://rummagene.com/

Labelled up (1269):
NQO2, RAB20, TAOK2, CDC42SE1, PGAM4, NSDHL, SESN3, UBR4, SS18, UBE2G2, SCARB1, MAP3K3, FRMD8P1, S100A2, USP20, FLI1, IRAK1, DIAPH2, GOLGA3, EPS8, GPR179, PPFIBP2, TSHZ3, RBM38, LRP10,
SORBS1, ADGRG6, STK10, ERGIC1, OSTF1, HSD17B12, ACP3, LAMC2, TLX2, GSTM3, SPIRE1, KCTD10, HTRA1, KIDINS220, IL18BP, FZD6, GLIPR2, EEPD1, ROBO3, TOB2, CACNA1C, SRSF11, DAPP1, REEP5, ARHGAP29,
FBRS, PAK1, UBR2, PLCXD2, ZNFX1, FMN1, ARPC5L, PERP, PC, BLVRA, AEN, ZNF622, SAT1, DNER, GNB5, ETFB, SF3A2, NUP98, LGALS3BP, MSX1, SULT1C3, TWF2, RBL2, LIMK2, RORA,
ORAI3, HSP90AA4P, ETV5, MAGI2, TPM4, MYBL2, COPG1, PDE5A, TAF5L, TMOD1, RAD1, SMARCD2, AOPEP, CTSB, PIGF, PSMD2, NUP160, GM2A, MASP1, SEC24D, ANKRD27, TKFC, MXD1, LDAH, CGA,
SNX19, TMEM132A, TPBG, SPRY1, GALNT6, CDH24, SELENBP1, DHX15, SMOX, NUPR1, KRIT1, GPNMB, PRRC2B, KIF16B, ESYT2, ZBTB7B, ACTR2, RAB34, GRIA2, ADPGK, RPUSD1, CPEB4, LUC7L3, C1RL, TMEM74,
DLST, RAD18, ZNF512B, ANLN, ANXA1, TIGAR, RSU1, PYHIN1, PEDS1-UBE2V1, AADAT, CLIC1, DUSP3, EDNRA, KPNB1, ALYREF, ATP9B, MPZL1, CYC1, TAGLN2, SLC1A3, DEGS1, CDC14A, UCP2, B3GALNT2, PBX3,
ACOT11, TRPV4, STK32B, ACTR1A, SH2B3, RBM4, TAB2, BTG2, RFC3, BTG3, CD200, CHAF1B, NDRG4, IER3, HIVEP3, TMEM167A, PRPF3, ACADVL, TRMT2A, AKR1B1, TOP3A, TMBIM1, BDKRB1, BAG3, DDX24,
MXD4, RNF152, PAK3, CD109, BICDL1, ATG16L1, LCAT, SH3BP5L, TRIM62, TMEM176A, CRLF1, MECR, CDCA3, ANKRD37, SLC1A5, PEF1, FBXW7, IL1RAP, KCNMB1, FRAS1, UBR1, GALE, RNF126, STAC2, RUNX3,
ESRRA, TBC1D8, TMEM71, HMOX2, PLEKHH2, LETM1, AEBP1, ME1, STIP1, CRISPLD2, FUBP1, PRDX1, AASS, CCDC136, GDF15, CLTC, PRKD2, HMGA1, VAPB, PVR, ATP2A2, BMP2, OLFML3, IGFBP6, TMEM109,
AP1M1, LHX5, ACTN1, MAN1C1, TTI2, PROKR2, SLC2A6, MNDA, CHTF18, MAST4, INPP1, FOLR3, SSU72, UGDH, SLC35A1, HAPLN3, RAI14, CAPG, FOLH1B, FANCI, STK4, TAP1, CNN2, OCIAD2, EMC4,
ELAC1, ATP10D, ZNF655, ABCC5, STAT6, SLC17A5, TMEM127, MKKS, KIAA0513, XRCC6, GUSB, SACK1H, EXOSC4, LONP2, ITPR1, EAF1, TMEM59L, RHBDF1, DUSP6, SPRY4, ANKLE1, FAM111A, PLP2, CD55, PML,
GDF11, RAB27A, ARG2, JUNB, THADA, CLSPN, GPR68, G6PC3, KLF4, CRYBA4, RIN1, MYO19, TASOR, ATOSA, CREBL2, GPAT3, RASA1, PRPS2, DUSP12, RABGGTB, PPARD, LAMC3, COLGALT1, CIB1, CPXM2,
DIAPH1, TOR1A, MAPK13, MVD, ARHGDIB, FBXO33, NARS1, UCP1, NHS, PNRC1, LRRK1, SAMD9L, SHC1, TRIP13, TCP11, DPH7, GRM8, MAP3K12, MBOAT1, FSTL3, ETV1, IRF3, SYNPO2, JMJD6, CLCC1,
EGFR, CHD9, CHGA, COTL1, AXIN2, UNC45B, RRN3, DDX5, COPB1, SLC5A2, MSTO1, HECW2, NFKBIZ, STXBP5, CLDN34, LTBP2, ATF6, CHD2, BMAL2, SH2D4A, ANKS6, ARL6, CPT1C, TSPAN12, BMP7,
RPS6KC1, ADH4, DNAJC18, FRMD8, MGRN1, PRDX2, BACH1, EPHB6, PCTP, SEC11A, YOD1, FRMPD1, PDE8A, FAIM2, ACLY, CTPS2, SOCS5, AGFG2, SIPA1L3, PARVA, TRIOBP, ETNK1, LOXL3, ENDOD1, TMEM128,
SRP54, SYTL5, CYBRD1, RHOD, TMEM117, GCNT2, ARPC4, CTR9, SERPINE2, WDR6, TUBB2A, TRAF1, GCNT1, WFS1, CYFIP2, ZNF638, LPCAT3, MAFF, NEU1, ISCA1, ALOX15B, ADIPOR2, SQSTM1, POLA2, HLA-DRB3,
FOSL1, DUSP7, EOGT, ZFP36L1, USB1, NFKB2, TTYH3, PLEK, EFNB2, AHI1, C3, TXLNA, BAG2, ICAM1, INHBA, MGMT, ARHGDIA, LONRF3, HLA-DRB1, GALK2, ENTPD3, KLHL27, RRAS, PGRMC1, USP31,
CCDC47, COL6A3, PDE3B, GEMIN8, SHMT1, PARD3B, SULT4A1, ABCA12, CBX2, MYO5A, TMEM120A, PLOD3, SNX7, MTMR1, BIRC3, GRIP1, KL, PRADC1, GRB14, BST1, PTPRN, PTK7, SACK1D, FBN1, RABGAP1,
MYLK, TRIM27, FBXL2, FBXL18, POLG, ZSWIM6, DSG2, CFAP263, HYCC1, IFT80, USP6, CIT, ARRDC2, ELK3, TMEM253, RPS6KA5, UPK1B, POLA1, PITPNC1, TOR2A, PITHD1, TRPC1, NPL, CARD6, ADPRH,
RBBP7, LLGL2, THBS1, SNX27, CCNG1, CEND1, MBD6, HK1, NPEPL1, TMED3, APOE, PTBP1, COPB2, PCNA, ELMO1, SEMA4F, ABHD2, STARD3NL, TSPAN4, ME2, GNAI1, TMEM26, WDR1, EIF2AK2, LAMA1,
RDH13, SNAI1, C1GALT1C1, CCND2, LMCD1, NR1D1, NAV2, ITPRIPL1, GMDS, IL1R2, ZNF385A, COL4A2, RASSF3, EGR1, ADCY4, JPH1, ADRM1, TBCC, TIMP1, PYROXD2, PM20D2, IRF2, S100A6, NUAK2, PLCB4,
DGKA, SULT1C4, DRG1, FEN1, ACSL5, SFMBT2, TRAK2, F11R, CD74, LRRC3B, MBOAT2, APBB1IP, CCDC180, A2M, ADAM19, SERINC3, MCPH1, ATP1A1, DYDC2, GCH1, NDEL1, DEPDC7, SHROOM4, CSRNP1, LMNA,
ARPC5, ZC3HAV1, DDX1, RPS9, PEA15, PRSS12, FN1, FAM20A, RNF125, STON2, CFAP70, COL6A1, KIFC3, HIC1, TPI1, ELL2, LAYN, LYPLA2, FOLR2, ZMYND8, SLC11A1, ABCA8, NEK2, PIP5K1A, CTNNA1,
NAB2, SLTM, APEX2, TCIRG1, KCNN4, ECI1, IGFBP7, NIBAN2, DIP2B, PRRC2C, SRPX2, RBM14, PRDX6, ARRDC4, KDM4C, SCN9A, SLC9A1, HSPA2, RAP2A, SLC11A2, ZNF598, SMAD9, REEP4, DPP9, STARD8,
EIF1, SLC6A17, INTS7, SOX5, KLHL29, RAB1A, PLEKHO2, ZNF280B, NFE2L2, ZNF367, MYO1E, TMEM65, MRPL51, RHBDL2, PHYHIP, USH1C, TMCO1, HSPA4L, EML2, RBM14-RBM4, TEX14, UNC45A, DPP4, ATP2C2, SLIT2,
MOXD1, RAD51, TMX4, TBC1D9, MIDN, PDS5B, WDR90, ACSS2, PTGER2, ZMAT3, LPCAT2, TMTC1, SLC45A3, TMEM278, RBPMS, XPO6, IDH3A, SLC10A6, NDN, ZFP36, PPP2R1A, SYAP1, LENG8, RAB31, RRAD,
NID1, PMM2, SMAD3, PRDX4, HNRNPF, CCHCR1, MRPL24, PEDS1, ELAPOR1, SSH2, ARID3A, ARHGAP20, TMED4, CFLAR, TRIP6, CASK, LRRC8C, FOLH1, TAPBP, YWHAG, ARPC1B, DENND3, ARHGEF17, LPL, UBP1,
CCND3, EIF5A, BCAR1, RASSF9, TNPO1, RAB3D, MELK, GPR137B, PPP1R15A, DNAJC3, WDFY4, ABCD1, ALG3, NPNT, SOD1, ENC1, ELF1, C2CD2L, AP3B1, GASK1B, TMEM47, WTAP, CYSTM1, GNPTAB, MFGE8,
RAMP1, ZPLD1, TNFRSF1A, SLC26A6, HLX, ADIPOR1, SLC1A1, HM13, EXTL3, DUSP14, OTUD7A, HACL2, ABTB2, TMEM40, WNK3, SOCS3, MFAP5, PLXDC2, FILIP1, CA2, LRRN4, ZHX1, EML1, ANXA6, FLNA,
PLCH2, COASY, CAPNS1, CLCF1, KIAA1549L, RPL22L1, SLC6A12, DPP3, LIMA1, NUP62, ARL6IP5, PLEKHA6, DZIP1, CPT1B, ZSWIM9, USP12, INCENP, PCSK7, SURF4, CIITA, DHRS7, NPTX2, IRF2BP2, SLC25A12, TUBA1C,
TCTA, MT-CYB, CCNE2, NABP1, ALPK2, RCC1, POLE, PLIN2, UCHL1, PSME2, PRPF38B, MT-ND1, POSTN, IKBKE, PFKFB3, NCAPG, CD151, STK39, PRR16, TSPAN6, SERTAD1, FBN2, ATP1B3, ABI3BP, MKNK2,
LIPE, NUFIP2, RAB3B, SMC1A, WIPF1, DESI1, PTK2B, LAMB2, PROM1, NIBAN3, SLC37A2, HERPUD1, SLC39A1, HEY1, TMEM154, TMSB4X, IER2, CAVIN3, LRCH1, ZBTB40, MSX2, IKBIP, C1QTNF2, TLE2, DSCAML1,
UCK1, RHOG, PROS1, MYOF, NHERF1, YRDC, PHLDA1, SRF, B3GNT2, FAT3, POPDC1, PLSCR3, CDC123, SLC2A9, IRAK4, WFDC1, PPP1R13B, FAP, MFSD2A, MBD5, MAPKAPK3, SNX25, ASB9, HIPK3, RECQL,
WNT2, RASL11A, BRSK2, CAB39L, INPPL1, DDB2, UBASH3B, TNFAIP6, MMP19, BAK1, PAPSS2, SKI, MSN, POLR3D, FAM114A1, NRSN2, TBC1D2, SAP18, MT1X, MASTL, PALLD, GPAA1, PLEKHN1, KITLG, SSR2,
PDLIM4, TPGS2, QPCT, STARD13, PCDH9, VWF, CDH18, TMCC2, MAPK14, GPR180, PSMD8, HNRNPAB, PHF20L1, TNPO2, PSPH, CEP164, TFAP2C, FLVCR1, LAMB1, SLC26A2, ETS2, LPP, NDE1, TBX20, HNRNPL,
EVA1A, BTK, DUT, NWD1, NRP2, CDR2L, OAZ2, ATP11A, BTG1, TMBIM6, HLA-DRB5, UBE2Q1, PLA2G4A, PCBD1, COPS7A, SLC43A3, CAPN6, TNFAIP1, SLC4A2, OAZ1, TUT7, YARS1, PFKP, HSPA8, GIPC1,
CLPTM1, NPTX1, MLXIP, RASSF1, AMOTL1, MICALL1, MID1IP1, ENTREP3, LAMC1, AMIGO2, SNX31, ASB11, ITM2B, EPHA2, TAFA5, TIPARP, EXT1, DNAJC1, MAN2A1, ERCC6L, MAP2K4, SETD3, TMED8, TGFBR1, ETFBKMT,
PGAM1, LRP11, INTS13, SBNO2, CD47, OGA, PPP1R9B, F5, ASCC3, DCUN1D3, SLC8A3, ATF3, ADAMTS7, AKAP8L, SIK2, STRA6, ENTPD4, RNH1, EPRS1, CPSF6, OAS3, URGCP, GDNF, PGF, BIRC2,
AACS, CPT1A, YWHAB, SPP2, IL17RA, PLOD1, CSTB, PPP1R13L, GBGT1, PCNP, ERMP1, TTC39B, ALCAM, ADGRB2, HSPG2, NSF, CUEDC1, RBM33, SLC30A9, NRDC, AFG3L2, NCOA4, PCNX1, RPS16, MGST1,
NCAPD2, TFPI, HCFC2, RGL2, TXNIP, USP32, DYDC1, SAMM50, SDC1, PNP, BAZ2A, ARAF, LGALS1, UBE2C, CCAR1, ATP6V1H, DPT, PPFIBP1, GRAMD1A, NEDD8, SLIRP, FAAH, UBAP1L, RFX5, ATOSB,
DDIT4, NODAL, DDIAS, ARHGEF10, UNC119B, ARMC6, DDX39A, CSNK1G1, OAS2, TP73, OAT, ACOT9, MVP, HDAC1, GABBR1, CASP8, PIEZO1, NECTIN4, ERN1, RECQL4, TASOR2, HGFAC, CKB, PRKAG1, KHNYN,
PARPBP, PARP16, PTH2R, MED14, CYTH1, IP6K2, PDE1A, TEX264, CDCA4, S100A11, MTCL1, MECOM, TMEM176B, CCT6A, FRY, SLC16A2, DAPK3, IQGAP3, TNFRSF12A, ERRFI1, THY1, GAS6, ITPRID2, PID1, CDC25A,
EIF2B4, CTSH, WDR62, SLC36A1, MLLT3, GRID2, ARHGAP6, GCKR, TGM2, AP5B1, CSTF3, ACTG2, PLAGL1, PHKG1, DYNLRB1, CLK1, SERPING1, CD59, PFN1, PCYOX1L, ADAM9, ATP13A1, PIK3R3, RFX2, GIGYF2,
PCNT, RAB43, MYO10, RRM2, ESYT1, VRK1, ELAC2, ORC2, NAPA, EEIG2, RCAN1, GATA2, ISG15, RASSF7, MTTP, CAPN2, OSBPL6, UBE2J1, CRTAP, PDLIM1, LDLRAP1, PIANP, MPDU1, CTSK, UGGT2,
BCAP31, BSG, SPRED2, GGN, WWOX, ZFYVE21, PRSS53, TEX28, ACOT7, MIER2, FXYD5, CARD10, AHCY, PTGIR, MGAT5B, NR1H2, SLF2, CPQ, RIGI, CENPN, PHC2, CTSZ, MGAT1, MIPOL1, PREP,
C1R, ITPRIPL2, BAX, RFC5, GLIPR1, AKT1, CDC6, HYAL3, SHROOM2, BCAM, CD63, CDK2, CYLD, GSAP, MYOCD, PSME4, VDR, KLHL25, U2AF2, FKBP11, SH3RF1, MT2A, CALR3, WHAMM, OAS1,
DUSP4, ITPR3, SMOC2, HSPH1, BAZ1A, HYAL1, DIAPH3, DCTN6, CD82, RBM34, ETS1, ATG4D, KLHL21, DNM3, TRANK1, HSP90AA1, SSH1, LTBP1, TRIM25, CILP2, COL15A1, HELZ2, SLC10A3, GALNT3, PCGF6,
BCL7B, ANPEP, PDZD11, SYDE1, GRHL3, UBAP2L, HOXC6, LRP1, PAM16, EI24, COPG2, CLCA2, ETV4, MTMR7, SSH3, SND1, FTL, PRICKLE3, PLAUR, HIP1, ATAD2, EIF5AL1, RGS9, VCP, VCAM1,
SEC24C, HLA-DRB4, TRIM34, KIFC1, STOX2, LY96, STK26, EHD4, ADORA2B, EBF4, CASP2, SBK1, GPR157, DCTN5, UBE2S, IGF1, SLC25A5, CTNND1, RRN3P2, SAG, CALCOCO2, TOR1AIP2, PTPN1, ELL, CAD,
CCT3, NAA10, EVI5L, COL4A1, KCNQ1, PXK, EDIL3, DAZAP2, PAM, INKA1, RESF1, SOD2, BMAL1, SLC23A2, PTGDR, DSE, ZBTB4, PASK, CDC42EP2, PPP1CA, PAPSS1, P4HA3, NEIL3, RASA3, SDK1,
FHL2, STXBP1, GPR87, GGT7, PFKL, PTGFRN, TADA2B, COL5A2, CDK6, ZBED6, CLUH, IFI30, INPP5K, OTUD7B, GLCCI1, MPI, GDI2, FLII, TCF21
